endoribonuclease activity, cleaving siRNA-paired mRNA
Homo sapiens, Gene Ontology annotations

Catalysis of the endonucleolytic cleavage of the mRNA in a double-stranded RNA molecule formed by the base pairing of an mRNA with an siRNA, yielding 5'-phosphomonoesters.

Identifier: GO:0070551
Parent terms: is a RNA endonuclease activity producing 5'-phosphomonoesters, hydrolytic mechanism
Aspect: molecular function
Evidence codes: IDA direct assay; IEA electronic annotation

Genes annotated directly (1):
- AGO2 (argonaute RISC catalytic component 2): enables, IDA PMID:15260970; IDA PMID:17524464; IEA
